Gene list: YOHIMBINE
Species: Homo sapiens
Database: Harmonizome dataset DGIdb Drug Targets 2026
Description: An indole alkaloid with alpha2-adrenoceptor antagonist activity. It is produced by Corynanthe johimbe and Rauwolfia serpentina. (Chemical Entities of Biological Interest Ontology, CHEBI_10093)
Link: https://dgidb.org/results?searchType=drug&searchTerms=YOHIMBINE
Set type: drug
Association: protein-drug associations by data aggregation and curation
Measurement: association by data aggregation

Genes (13):
- ADRA2A (adrenoceptor alpha 2A)
- ADRA2B (adrenoceptor alpha 2B)
- HTR5A (5-hydroxytryptamine receptor 5A)
- ADRA2C (adrenoceptor alpha 2C)
- HTR1F (5-hydroxytryptamine receptor 1F)
- HTR1E (5-hydroxytryptamine receptor 1E)
- HTR7 (5-hydroxytryptamine receptor 7)
- HTR1D (5-hydroxytryptamine receptor 1D)
- HTR1B (5-hydroxytryptamine receptor 1B)
- HTR2B (5-hydroxytryptamine receptor 2B)
- HTR1A (5-hydroxytryptamine receptor 1A)
- DRD1 (dopamine receptor D1)
- EHMT2 (euchromatic histone lysine methyltransferase 2)
